# Nfatc4

Organism: Mus musculus
Source: miEAA, miRTarBase mature

microRNAs (22):
mmu-miR-1258-5p mmu-miR-125a-3p mmu-miR-133a-3p mmu-miR-3069-3p mmu-miR-3093-3p mmu-miR-3095-3p mmu-miR-329-3p mmu-miR-342-3p mmu-miR-362-3p mmu-miR-363-5p mmu-miR-377-3p mmu-miR-466f-3p mmu-miR-466q mmu-miR-467f mmu-miR-5626-3p mmu-miR-669c-3p mmu-miR-672-3p mmu-miR-686 mmu-miR-6998-3p mmu-miR-7018-5p mmu-miR-7025-5p mmu-miR-7220-5p
